# acetate metabolic process

Organism: Nakaseomyces glabratus CBS 138
Source: Gene Ontology annotations
Aspect: biological process
Evidence codes: IEA electronic annotation

The chemical reactions and pathways involving acetate, the anion of acetic acid.

Genes annotated directly (1):
- CAGL0J04268g: acts upstream of or within, IEA

Identifier: GO:0006083
Synonyms: acetate metabolism
Parent terms: is a monocarboxylic acid metabolic process
